# cellular response to caloric restriction

Organism: Bos taurus
Source: Gene Ontology annotations
Aspect: biological process
Evidence codes: IEA electronic annotation

Any process that results in a change in state or activity of a cell or an organism (in terms of movement, secretion, enzyme production, gene expression, etc.) as a result of a of caloric restriction, insufficient food energy intake.

Genes annotated directly (1):
- SIRT2 (sirtuin 2): involved in, IEA

Identifier: GO:0061433
Parent terms: is a cellular response to stress; is a response to caloric restriction
